CD151 (Homo sapiens): relations recorded in MSigDB transcription factor motif sets

CD151 has its expression controlled by DBP; JUN; MAZ; SOX9; STAT1; STAT2.